Set: catecholamine metabolic process (GO:0006584)
Species: Drosophila melanogaster
Database: FlyEnrichr library GO Biological Process 2018
Set type: genes annotated to a Gene Ontology biological process

Genes (9):
- amd (alpha methyl dopa-resistant)
- DJ-1alpha (DJ-1alpha)
- e (ebony)
- Manf (Mesencephalic astrocyte-derived neurotrophic factor)
- ple (pale)
- PPO1 (Prophenoloxidase 1)
- PPO2 (Prophenoloxidase 2)
- PPO3 (Prophenoloxidase 3)
- Skel (Skeletor)
